# gga-miR-6549-5p

Organism: Gallus gallus
Source: miRDB v6.0
Method: targets predicted by MirTarget, scored from 50 to 100; a score above 80 is most likely real

Predicted targets, score 80 to 90 (23):
- ATAD2B (ATPase family, AAA domain containing 2B)
- C1GALT1 (core 1 synthase, glycoprotein-N-acetylgalactosamine 3-beta-galactosyltransferase 1)
- CKAP5 (cytoskeleton associated protein 5)
- CNTF (ciliary neurotrophic factor)
- DCBLD1 (discoidin, CUB and LCCL domain containing 1)
- ELAVL2 (ELAV like RNA binding protein 2)
- GPC4 (glypican 4)
- NETO1 (neuropilin and tolloid like 1)
- NR2C2 (nuclear receptor subfamily 2 group C member 2)
- PABIR2 (family with sequence similarity 122A)
- PAFAH1B1 (platelet activating factor acetylhydrolase 1b regulatory subunit 1)
- PCNX1 (pecanex 1)
- PSMD12 (proteasome 26S subunit, non-ATPase 12)
- PTTG1IP2 (PTTG1IP family member 2)
- RASGRF2 (Ras protein specific guanine nucleotide releasing factor 2)
- RSU1 (Ras suppressor protein 1)
- TENM2 (teneurin transmembrane protein 2)
- THAP11 (THAP domain containing 11)
- TRMT1L (tRNA methyltransferase 1 like)
- TSC22D1 (TSC22 domain family member 1)
- TTPAL (alpha tocopherol transfer protein like)
- ZBTB8OS (zinc finger and BTB domain containing 8 opposite strand)
- ZNF608 (zinc finger protein 608)

Predicted targets, score 90 to 100 (16):
- GUCY1A2 (guanylate cyclase 1 soluble subunit alpha 2)
- CENPU (centromere protein U)
- GPR85 (G protein-coupled receptor 85)
- RBMS3 (RNA binding motif single stranded interacting protein 3)
- TBXAS1 (thromboxane A synthase 1)
- CYBRD1 (cytochrome b reductase 1)
- LIPML4 (lipase member M-like 4)
- NAA60 (N-alpha-acetyltransferase 60, NatF catalytic subunit)
- TLE1 (transducin like enhancer of split 1)
- LGALS1B (galectin 1B)
- EIF3E (eukaryotic translation initiation factor 3 subunit E)
- STIM2 (stromal interaction molecule 2)
- BCLAF1 (BCL2 associated transcription factor 1)
- TRPM3 (transient receptor potential cation channel subfamily M member 3)
- RASSF5 (Ras association domain family member 5)
- PTGFRN (prostaglandin F2 receptor inhibitor)

Transcript models since retired from RefSeq, score 80 or more (19):
XM_015282433 XM_015286025 XM_004948063 XM_015286586 XM_415281 XM_015286588 XM_015286770 XM_015287084 XM_015287083 XM_015275303 XM_015289597 XM_015287081 XM_004949695 XM_015281398 XM_015287082 XM_015281718 XM_421367 XM_015294643 XM_416334
